PMC3063194__F1
Homo sapiens, Harmonizome dataset PFOCR Pathway Figure Associations 2024

Elicitation of innate immune response in EBV infection (Pathway Figure Optical Character Recognition, )

Study: PMC3063194
Link: https://pfocr.wikipathways.org/figures/PMC3063194__F1.html
Set type: pathway
Association: protein-pathway associations extracted from figures in published literature
Measurement: association by literature curation

Genes (12):
- IRF7 (interferon regulatory factor 7)
- TLR7 (toll like receptor 7)
- IRF5 (interferon regulatory factor 5)
- IL6 (interleukin 6)
- TLR3 (toll like receptor 3)
- TANK (TRAF family member associated NFKB activator)
- TLR2 (toll like receptor 2)
- TBK1 (TANK binding kinase 1)
- IRF3 (interferon regulatory factor 3)
- TRAF3 (TNF receptor associated factor 3)
- MYD88 (MYD88 innate immune signal transduction adaptor)
- TLR9 (toll like receptor 9)
